Organism: Homo sapiens
Source: Enrichr library Rare Diseases GeneRIF ARCHS4 Predictions
Set type: genes associated with a disease
Resource: https://www.ncbi.nlm.nih.gov/gene/about-generif

Genes (200):
EIF4H, KPNB1, INPPL1, TPD52L2, ABL1, NPLOC4, ACIN1, PLCB3, CLUH, HCFC1, TMEM63B, ACTN4, LAMC1, NUP205, MYBBP1A, CHERP, PHRF1, PTPN11, GALNT2, UBA1, PRKCSH, ZC3H7B, SREBF2, NACC1, ACTN1,
CHD4, ICMT, MLEC, AP2B1, SCRIB, TBC1D9B, WDR1, NOMO1, SHC1, NFE2L1, CLIC4, IRAK1, SEC16A, MYH9, EIF3B, TRIP12, DVL3, PSMD3, PTPA, UBQLN1, UBE2Z, CDC42BPB, KHSRP, PCNX3, CALR,
CANX, CCAR2, LMNB1, ABCC1, SSRP1, GATAD2A, PLXNA1, SCAF1, PKM, EIF4G1, FUBP3, AKT1S1, CLPTM1, CRTAP, MGAT4B, NIBAN2, SZRD1, SMPD4, HNRNPUL1, FLNA, MOGS, MYO1C, TRAF7, CMTR1, CLTC,
BCAR1, EEF2, SNRNP200, NCAPD2, NELFB, NOP9, PLXNB2, HDLBP, P4HB, HNRNPL, PIP5K1A, ANKRD52, ERF, MINK1, AP3D1, PTPN23, PRPF8, PIEZO1, UBTF, PRPF19, GPR107, U2AF2, SMARCD1, POLR2A, ZDHHC5,
USP5, MYOF, ILF3, LMNA, SMG5, ETF1, STRN4, SURF4, RRBP1, CNOT1, PTBP1, CENPB, MPRIP, FSCN1, INF2, KIRREL1, LASP1, KIF1C, GCN1, APH1A, CYFIP1, TRIM28, AKT1, TRRAP, RAB35,
VARS1, GIPC1, ATXN2L, LMNB2, TAF15, CNOT12, LRRC59, WDR5, YKT6, KIFC1, INTS1, DAG1, TRIO, UPF1, ANAPC2, GANAB, ANLN, HIRA, ADAM15, UBR4, MAPKAP1, RAD23B, HMGXB3, FAM120A, CAD,
ARHGEF11, FBXL19, TAOK2, GTF3C1, CTNNA1, ATN1, PES1, STIP1, SEC61A1, KDM5C, XPOT, BLTP2, ATXN7L3, HYOU1, SLC39A7, BAG6, DLST, GNB1, ARHGAP35, NDST1, UBE3C, SBF1, NCOR2, HDGF, LONP1,
LARP1, SND1, PRRC2A, RANGAP1, CARM1, TPM4, DYNC1H1, SLC4A2, IPO7, DHX37, DDB1, VCP, CAPNS1, INCENP, SENP3, SUPT6H, GBF1, FLII, SELENON, FAM168B, SLC7A1, SEPTIN9, YBX1, SDF4, HUWE1

Set: Nerve sheath neoplasm
